Organism: Homo sapiens
Source: miEAA, miRPathDB Reactome mature

microRNAs (1):
hsa-miR-92a-3p

microRNA set: Loss of MECP2 binding ability to 5mC-DNA
